Organism: Homo sapiens
Source: miEAA, MNDR precursor

microRNAs (551):
hsa-let-7a-1, hsa-let-7a-2, hsa-let-7a-3, hsa-let-7b, hsa-let-7c, hsa-let-7d, hsa-let-7e, hsa-let-7f-1, hsa-let-7f-2, hsa-let-7g, hsa-let-7i, hsa-mir-1-1, hsa-mir-1-2, hsa-mir-100, hsa-mir-101-1, hsa-mir-101-2, hsa-mir-103a-1, hsa-mir-103a-2, hsa-mir-103b-1, hsa-mir-103b-2, hsa-mir-105-1, hsa-mir-105-2, hsa-mir-106a, hsa-mir-106b, hsa-mir-107,
hsa-mir-10a, hsa-mir-10b, hsa-mir-1179, hsa-mir-1180, hsa-mir-1181, hsa-mir-1183, hsa-mir-1184-1, hsa-mir-1202, hsa-mir-1207, hsa-mir-122, hsa-mir-1224, hsa-mir-1227, hsa-mir-1228, hsa-mir-1229, hsa-mir-1231, hsa-mir-1233-1, hsa-mir-1233-2, hsa-mir-1234, hsa-mir-1236, hsa-mir-124-1, hsa-mir-124-2, hsa-mir-124-3, hsa-mir-1245a, hsa-mir-1245b, hsa-mir-1246,
hsa-mir-1247, hsa-mir-1249, hsa-mir-1256, hsa-mir-1258, hsa-mir-125a, hsa-mir-125b-1, hsa-mir-125b-2, hsa-mir-126, hsa-mir-1260a, hsa-mir-1266, hsa-mir-127, hsa-mir-1271, hsa-mir-1273c, hsa-mir-1275, hsa-mir-128-1, hsa-mir-128-2, hsa-mir-1285-1, hsa-mir-1285-2, hsa-mir-1286, hsa-mir-1287, hsa-mir-129-1, hsa-mir-129-2, hsa-mir-1290, hsa-mir-1293, hsa-mir-1296,
hsa-mir-1297, hsa-mir-1299, hsa-mir-1301, hsa-mir-1302-1, hsa-mir-1302-2, hsa-mir-1302-3, hsa-mir-1302-4, hsa-mir-1302-5, hsa-mir-1302-6, hsa-mir-1302-7, hsa-mir-1302-8, hsa-mir-1303, hsa-mir-1305, hsa-mir-130a, hsa-mir-130b, hsa-mir-132, hsa-mir-1322, hsa-mir-1323, hsa-mir-133a-1, hsa-mir-133a-2, hsa-mir-133b, hsa-mir-134, hsa-mir-135a-1, hsa-mir-135a-2, hsa-mir-135b,
hsa-mir-136, hsa-mir-137, hsa-mir-138-1, hsa-mir-138-2, hsa-mir-139, hsa-mir-140, hsa-mir-141, hsa-mir-142, hsa-mir-143, hsa-mir-144, hsa-mir-145, hsa-mir-1469, hsa-mir-146a, hsa-mir-146b, hsa-mir-1471, hsa-mir-147a, hsa-mir-147b, hsa-mir-148a, hsa-mir-148b, hsa-mir-149, hsa-mir-150, hsa-mir-151a, hsa-mir-151b, hsa-mir-152, hsa-mir-153-1,
hsa-mir-153-2, hsa-mir-154, hsa-mir-155, hsa-mir-15a, hsa-mir-15b, hsa-mir-16-1, hsa-mir-16-2, hsa-mir-17, hsa-mir-181a-1, hsa-mir-181a-2, hsa-mir-181b-1, hsa-mir-181b-2, hsa-mir-181c, hsa-mir-181d, hsa-mir-182, hsa-mir-1827, hsa-mir-183, hsa-mir-185, hsa-mir-186, hsa-mir-187, hsa-mir-188, hsa-mir-18a, hsa-mir-18b, hsa-mir-1909, hsa-mir-190a,
hsa-mir-190b, hsa-mir-191, hsa-mir-1915, hsa-mir-192, hsa-mir-193a, hsa-mir-193b, hsa-mir-194-1, hsa-mir-194-2, hsa-mir-195, hsa-mir-196a-1, hsa-mir-196a-2, hsa-mir-196b, hsa-mir-197, hsa-mir-1972-1, hsa-mir-198, hsa-mir-199a-1, hsa-mir-199a-2, hsa-mir-199b, hsa-mir-19a, hsa-mir-19b-1, hsa-mir-19b-2, hsa-mir-200a, hsa-mir-200b, hsa-mir-200c, hsa-mir-202,
hsa-mir-203a, hsa-mir-204, hsa-mir-205, hsa-mir-206, hsa-mir-208a, hsa-mir-208b, hsa-mir-20a, hsa-mir-20b, hsa-mir-21, hsa-mir-210, hsa-mir-211, hsa-mir-2110, hsa-mir-212, hsa-mir-214, hsa-mir-215, hsa-mir-216a, hsa-mir-216b, hsa-mir-217, hsa-mir-218-1, hsa-mir-218-2, hsa-mir-22, hsa-mir-221, hsa-mir-222, hsa-mir-223, hsa-mir-224,
hsa-mir-2355, hsa-mir-23a, hsa-mir-23b, hsa-mir-24-1, hsa-mir-24-2, hsa-mir-25, hsa-mir-26a-1, hsa-mir-26a-2, hsa-mir-26b, hsa-mir-27a, hsa-mir-27b, hsa-mir-28, hsa-mir-2861, hsa-mir-296, hsa-mir-297, hsa-mir-298, hsa-mir-299, hsa-mir-29a, hsa-mir-29b-1, hsa-mir-29b-2, hsa-mir-29c, hsa-mir-300, hsa-mir-301a, hsa-mir-301b, hsa-mir-302a,
hsa-mir-302b, hsa-mir-302c, hsa-mir-302d, hsa-mir-302e, hsa-mir-302f, hsa-mir-30a, hsa-mir-30b, hsa-mir-30c-1, hsa-mir-30c-2, hsa-mir-30d, hsa-mir-30e, hsa-mir-31, hsa-mir-3130-1, hsa-mir-3130-2, hsa-mir-3148, hsa-mir-3151, hsa-mir-3163, hsa-mir-3179-1, hsa-mir-3179-2, hsa-mir-3179-3, hsa-mir-3186, hsa-mir-3196, hsa-mir-32, hsa-mir-320a, hsa-mir-320b-1,
hsa-mir-320b-2, hsa-mir-320c-1, hsa-mir-320c-2, hsa-mir-320d-1, hsa-mir-320d-2, hsa-mir-320e, hsa-mir-323a, hsa-mir-323b, hsa-mir-324, hsa-mir-325, hsa-mir-326, hsa-mir-328, hsa-mir-329-1, hsa-mir-329-2, hsa-mir-330, hsa-mir-331, hsa-mir-335, hsa-mir-337, hsa-mir-338, hsa-mir-339, hsa-mir-33a, hsa-mir-33b, hsa-mir-340, hsa-mir-342, hsa-mir-345,
hsa-mir-346, hsa-mir-34a, hsa-mir-34b, hsa-mir-34c, hsa-mir-361, hsa-mir-362, hsa-mir-363, hsa-mir-365a, hsa-mir-365b, hsa-mir-367, hsa-mir-369, hsa-mir-370, hsa-mir-371a, hsa-mir-372, hsa-mir-373, hsa-mir-374a, hsa-mir-374b, hsa-mir-375, hsa-mir-376a-1, hsa-mir-376a-2, hsa-mir-376b, hsa-mir-376c, hsa-mir-377, hsa-mir-378a, hsa-mir-378b,
hsa-mir-378c, hsa-mir-378d-1, hsa-mir-378d-2, hsa-mir-378e, hsa-mir-378f, hsa-mir-378g, hsa-mir-378h, hsa-mir-378i, hsa-mir-379, hsa-mir-381, hsa-mir-382, hsa-mir-383, hsa-mir-384, hsa-mir-3940, hsa-mir-409, hsa-mir-410, hsa-mir-411, hsa-mir-421, hsa-mir-422a, hsa-mir-423, hsa-mir-424, hsa-mir-425, hsa-mir-4257, hsa-mir-429, hsa-mir-4306,
hsa-mir-431, hsa-mir-432, hsa-mir-433, hsa-mir-448, hsa-mir-449a, hsa-mir-449b, hsa-mir-449c, hsa-mir-450a-1, hsa-mir-450a-2, hsa-mir-450b, hsa-mir-451a, hsa-mir-451b, hsa-mir-452, hsa-mir-454, hsa-mir-455, hsa-mir-483, hsa-mir-484, hsa-mir-485, hsa-mir-486-1, hsa-mir-487a, hsa-mir-487b, hsa-mir-488, hsa-mir-489, hsa-mir-490, hsa-mir-491,
hsa-mir-492, hsa-mir-493, hsa-mir-494, hsa-mir-495, hsa-mir-497, hsa-mir-498, hsa-mir-499a, hsa-mir-499b, hsa-mir-500a, hsa-mir-500b, hsa-mir-501, hsa-mir-502, hsa-mir-503, hsa-mir-504, hsa-mir-505, hsa-mir-506, hsa-mir-507, hsa-mir-508, hsa-mir-509-1, hsa-mir-509-2, hsa-mir-509-3, hsa-mir-510, hsa-mir-511, hsa-mir-512-1, hsa-mir-512-2,
hsa-mir-513a-1, hsa-mir-513a-2, hsa-mir-513b, hsa-mir-513c, hsa-mir-514a-1, hsa-mir-514a-2, hsa-mir-514a-3, hsa-mir-515-1, hsa-mir-515-2, hsa-mir-516a-1, hsa-mir-516a-2, hsa-mir-516b-1, hsa-mir-516b-2, hsa-mir-517a, hsa-mir-517c, hsa-mir-518a-1, hsa-mir-518a-2, hsa-mir-518b, hsa-mir-518c, hsa-mir-518e, hsa-mir-518f, hsa-mir-519a-1, hsa-mir-519a-2, hsa-mir-519b, hsa-mir-519c,
hsa-mir-519d, hsa-mir-519e, hsa-mir-520a, hsa-mir-520b, hsa-mir-520c, hsa-mir-520d, hsa-mir-520e, hsa-mir-520f, hsa-mir-520g, hsa-mir-520h, hsa-mir-521-1, hsa-mir-521-2, hsa-mir-522, hsa-mir-523, hsa-mir-524, hsa-mir-525, hsa-mir-526a-1, hsa-mir-526a-2, hsa-mir-526b, hsa-mir-527, hsa-mir-532, hsa-mir-539, hsa-mir-542, hsa-mir-544a, hsa-mir-544b,
hsa-mir-545, hsa-mir-548a-1, hsa-mir-548a-2, hsa-mir-548a-3, hsa-mir-548b, hsa-mir-548c, hsa-mir-548d-1, hsa-mir-548d-2, hsa-mir-550a-1, hsa-mir-550a-2, hsa-mir-550a-3, hsa-mir-550b-1, hsa-mir-550b-2, hsa-mir-551a, hsa-mir-552, hsa-mir-557, hsa-mir-561, hsa-mir-564, hsa-mir-567, hsa-mir-569, hsa-mir-570, hsa-mir-571, hsa-mir-572, hsa-mir-574, hsa-mir-575,
hsa-mir-577, hsa-mir-582, hsa-mir-583, hsa-mir-584, hsa-mir-589, hsa-mir-590, hsa-mir-591, hsa-mir-592, hsa-mir-593, hsa-mir-595, hsa-mir-596, hsa-mir-598, hsa-mir-599, hsa-mir-600, hsa-mir-601, hsa-mir-602, hsa-mir-603, hsa-mir-605, hsa-mir-608, hsa-mir-610, hsa-mir-611, hsa-mir-612, hsa-mir-614, hsa-mir-615, hsa-mir-616,
hsa-mir-617, hsa-mir-619, hsa-mir-621, hsa-mir-622, hsa-mir-624, hsa-mir-625, hsa-mir-627, hsa-mir-628, hsa-mir-629, hsa-mir-630, hsa-mir-632, hsa-mir-633, hsa-mir-635, hsa-mir-636, hsa-mir-637, hsa-mir-638, hsa-mir-640, hsa-mir-641, hsa-mir-642a, hsa-mir-642b, hsa-mir-646, hsa-mir-647, hsa-mir-648, hsa-mir-650, hsa-mir-652,
hsa-mir-654, hsa-mir-655, hsa-mir-657, hsa-mir-658, hsa-mir-659, hsa-mir-660, hsa-mir-661, hsa-mir-662, hsa-mir-663a, hsa-mir-663b, hsa-mir-664a, hsa-mir-668, hsa-mir-671, hsa-mir-675, hsa-mir-7-1, hsa-mir-7-2, hsa-mir-7-3, hsa-mir-708, hsa-mir-711, hsa-mir-718, hsa-mir-744, hsa-mir-758, hsa-mir-760, hsa-mir-765, hsa-mir-766,
hsa-mir-767, hsa-mir-769, hsa-mir-873, hsa-mir-874, hsa-mir-885, hsa-mir-9-1, hsa-mir-9-2, hsa-mir-9-3, hsa-mir-922, hsa-mir-92a-1, hsa-mir-92a-2, hsa-mir-92b, hsa-mir-93, hsa-mir-933, hsa-mir-935, hsa-mir-938, hsa-mir-941-1, hsa-mir-941-3, hsa-mir-941-4, hsa-mir-942, hsa-mir-944, hsa-mir-95, hsa-mir-96, hsa-mir-98, hsa-mir-99a,
hsa-mir-99b

microRNA set: Rhabdomyosarcoma
